# positive regulation of single strand break repair

Organism: Bos taurus
Source: Gene Ontology annotations
Aspect: biological process
Evidence codes: IEA electronic annotation

Any process that activates or increases the frequency, rate or extent of single strand break repair.

Genes annotated directly (1):
- WHR1 (winged helix repair factor 1): involved in, IEA

Identifier: GO:1903518
Synonyms: up regulation of single strand break repair; up-regulation of single strand break repair; upregulation of single strand break repair
Parent terms: is a positive regulation of DNA repair; is a regulation of single strand break repair
Regulates: positively regulates single strand break repair
